Gene set: GOMF_GLUTATHIONE_DISULFIDE_OXIDOREDUCTASE_ACTIVITY
Species: Homo sapiens
Database: MSigDB 2026.2.Hs, GO molecular function
Description: glutathione disulfide oxidoreductase activity
Exact source: GO:0015038

Members (6):
CLIC1, GLRX, GLRX2, GSR, GSTO1, GSTO2
